Organism: Homo sapiens
Source: miEAA, GO Annotations indirect mature

microRNAs (52):
hsa-let-7e-5p, hsa-miR-1273h-5p, hsa-miR-1285-3p, hsa-miR-149-3p, hsa-miR-155-5p, hsa-miR-1827, hsa-miR-1910-3p, hsa-miR-196a-3p, hsa-miR-2467-3p, hsa-miR-30b-3p, hsa-miR-3120-5p, hsa-miR-3160-3p, hsa-miR-3187-5p, hsa-miR-3192-5p, hsa-miR-346, hsa-miR-3612, hsa-miR-3664-5p, hsa-miR-3689a-3p, hsa-miR-3689b-3p, hsa-miR-3689c, hsa-miR-377-5p, hsa-miR-4257, hsa-miR-4487, hsa-miR-455-3p, hsa-miR-4728-5p,
hsa-miR-490-3p, hsa-miR-508-5p, hsa-miR-5189-5p, hsa-miR-558, hsa-miR-6086, hsa-miR-612, hsa-miR-6128, hsa-miR-6499-3p, hsa-miR-650, hsa-miR-6506-3p, hsa-miR-6511a-5p, hsa-miR-6512-3p, hsa-miR-6516-5p, hsa-miR-661, hsa-miR-6720-5p, hsa-miR-6779-5p, hsa-miR-6780a-5p, hsa-miR-6785-5p, hsa-miR-6799-5p, hsa-miR-6849-3p, hsa-miR-6860, hsa-miR-6883-5p, hsa-miR-6888-3p, hsa-miR-7106-5p, hsa-miR-766-3p,
hsa-miR-7851-3p, hsa-miR-939-3p

microRNA set: positive regulation of shelterin complex assembly (GO:1904792)
